Organism: Danio rerio
Source: Alliance of Genome Resources disease annotations
Evidence codes: IEA electronic annotation

Associated genes (3):
- satb2 (SATB homeobox 2): implicated via orthology, IEA based on SATB2 (Hsa), dve (Dme)
- satb1b (SATB homeobox 1b): implicated via orthology, IEA based on dve (Dme)
- satb1a (SATB homeobox 1a): implicated via orthology, IEA based on dve (Dme)

Disease: SATB2-associated syndrome
A syndrome that has material basis in genetic changes that affect the SATB2 gene and that is characterized by mild to severe intellectual disability, a delayed or absent ability to speak, severe speech anomalies, abnormalities of the palate, teeth anomalies, behavioral issues with or without bone or brain anomalies, and onset before age 2.
Identifier: DOID:0060428
Synonyms: 2q32-q33 microdeletion syndrome; 2q32q33 microdeletion syndrome; chromosome 2q32-q33 deletion syndrome; Glass; Glass Syndrome; monosomy 2q32
Parent terms: is a chromosomal deletion syndrome; is a intellectual disability; is a Multiple Abnormalities
